Organism: Homo sapiens
Source: miEAA, miRWalk GO mature

microRNAs (9):
hsa-miR-766-3p, hsa-miR-26b-5p, hsa-miR-10a-5p, hsa-miR-186-5p, hsa-let-7f-5p, hsa-miR-98-5p, hsa-let-7b-5p, hsa-miR-615-3p, hsa-miR-30c-5p

microRNA set: GO0015183 l aspartate transmembrane transporter activity
